# viral genome packaging

Organism: Rattus norvegicus
Source: Gene Ontology annotations
Aspect: biological process
Evidence codes: IEA electronic annotation

The encapsulation of the viral genome within the capsid.

Genes annotated directly (1):
- LOC102556477 (uncharacterized LOC102556477): involved in, IEA

Further genes annotated to more specific terms (2):
- Pc (pyruvate carboxylase)
- Ddx6 (DEAD-box helicase 6)

Identifier: GO:0019072
Parent terms: is a viral process; part of virion assembly
Child terms with annotated genes: viral RNA genome packaging (2)
